# luteinization

Organism: Xenopus laevis
Source: Gene Ontology annotations
Aspect: biological process
Evidence codes: ISO sequence orthology

The set of processes resulting in differentiation of theca and granulosa cells into luteal cells and in the formation of a corpus luteum after ovulation.

Genes annotated directly (1):
- fzd4.S (frizzled class receptor 4 S homeolog): acts upstream of or within, ISO PMID:11044615

Identifier: GO:0001553
Parent terms: is a ovulation cycle process; part of female gonad development
Child terms with annotated genes: progesterone secretion (1)
